# Malignant tumor of parathyroid gland

Organism: Homo sapiens
Source: Enrichr library DisGeNET
Set type: genes associated with a disease
Resource: https://www.disgenet.org

Genes (10):
- BRCA2 (BRCA2 DNA repair associated)
- CCND1 (cyclin D1)
- CDC73 (cell division cycle 73)
- CDKN2C (cyclin dependent kinase inhibitor 2C)
- EGFR (epidermal growth factor receptor)
- EIF4EBP3 (eukaryotic translation initiation factor 4E binding protein 3)
- MEN1 (menin 1)
- RET (ret proto-oncogene)
- TERT (telomerase reverse transcriptase)
- THRAP3 (thyroid hormone receptor associated protein 3)
